# thyroid gland development

Organism: Mus musculus
Source: Gene Ontology annotations
Aspect: biological process
Evidence codes: IEA electronic annotation; IEP expression pattern; IGI genetic interaction; IMP mutant phenotype; ISO sequence orthology

The process whose specific outcome is the progression of the thyroid gland over time, from its formation to the mature structure. The thyroid gland is an endoderm-derived gland that produces thyroid hormone.

Genes annotated directly (34):
- Braf (B-Raf proto-oncogene, serine/threonine kinase): acts upstream of or within, IGI with Raf1 PMID:18952847
- Cga (glycoprotein hormones, alpha subunit): acts upstream of or within, IMP (results in development of pituitary gland) PMID:12114718
- Ctns (cystinosis, nephropathic): involved in, ISO
- Duox2 (dual oxidase 2): acts upstream of or within, IMP (results in development of thyroid gland) PMID:17440044
- Edn1 (endothelin 1): involved in, IMP PMID:26506449
- Ednra (endothelin receptor type A): involved in, IMP PMID:26506449
- Fgf10 (fibroblast growth factor 10): acts upstream of or within, IMP (results in development of thyroid gland) PMID:11062007
- Fgf8 (fibroblast growth factor 8): acts upstream of or within, IGI with Tbx1 (results in development of thyroid primordium) PMID:19389367; IMP (results in development of thyroid primordium) PMID:19389367
- Foxe1 (forkhead box E1): acts upstream of or within, IMP PMID:9697704 | involved in, IEA; ISO
- Hesx1 (homeobox gene expressed in ES cells): acts upstream of or within, IGI with Six3 (has input Six3) PMID:18775421
- Hhex (hematopoietically expressed homeobox): acts upstream of or within, IMP PMID:10804184; IMP PMID:15581879
- Hipk2 (homeodomain interacting protein kinase 2): acts upstream of or within, IGI with Hmga1 PMID:31582725
- Hmga1 (high mobility group AT-hook 1): acts upstream of or within, IGI with Hipk2 PMID:31582725
- Hoxa3 (homeobox A3): acts upstream of or within, IMP (results in development of thyroid primordium) PMID:7635047; IMP (results in development of thyroid gland lobe) PMID:9520319; IGI with Hoxb3 (results in development of thyroid gland lobe) PMID:9524238; IGI with Hoxd3 (results in development of thyroid gland lobe) PMID:9524238 | involved in, IEA
- Hoxa5 (homeobox A5): acts upstream of or within, IMP (results in development of thyroid gland left lobe colloid-filled follicles) PMID:12815622; IMP (results in development of thyroid gland right lobe colloid-filled follicles) PMID:12815622
- Hoxb3 (homeobox B3): acts upstream of or within, IGI with Hoxa3 (results in development of thyroid gland lobe) PMID:9520319
- Hoxd3 (homeobox D3): acts upstream of or within, IGI with Hoxa3 (results in development of thyroid gland lobe) PMID:9520319 | involved in, IEA
- Map2k1 (mitogen-activated protein kinase kinase 1): acts upstream of or within, IGI with Map2k2 PMID:18952847 | involved in, IEA
- Map2k2 (mitogen-activated protein kinase kinase 2): acts upstream of or within, IGI with Map2k1 PMID:18952847 | involved in, IEA
- Mapk1 (mitogen-activated protein kinase 1): acts upstream of or within, IGI with Mapk3 PMID:18952847
- Mapk3 (mitogen-activated protein kinase 3): acts upstream of or within, IGI with Mapk1 PMID:18952847
- Nkx2-1 (NK2 homeobox 1): acts upstream of or within, IMP PMID:15581879; IGI with Pax8 (results in development of thyroid gland) PMID:16150900; IMP (results in development of thyroid gland follicle) PMID:16601074; ISO | involved in, IEA; ISO
- Nkx2-5 (NK2 homeobox 5): involved in, IMP PMID:16418214; IEA; ISO
- Pax8 (paired box 8): acts upstream of or within, IGI with Thra PMID:11773436; IMP (results in development of thyroid gland left lobe colloid-filled follicles) PMID:9590297; IMP (results in development of thyroid gland right lobe colloid-filled follicles) PMID:9590297 | involved in, IEP PMID:1723950; IEA; ISO
- Raf1 (Raf1 proto-oncogene, serine/threonine kinase): acts upstream of or within, IGI with Braf PMID:18952847
- Shh (sonic hedgehog signaling molecule): acts upstream of or within, IMP PMID:16968815
- Six1 (sine oculis-related homeobox 1): acts upstream of or within, IMP (results in development of thyroid gland) PMID:16530750
- Six3 (sine oculis-related homeobox 3): acts upstream of or within, IGI with Hesx1 (has input Hesx1) PMID:18775421
- Smad3 (SMAD family member 3): acts upstream of or within, IGI with Smad2 PMID:15183723
- Srf (serum response factor): acts upstream of or within, IMP PMID:18952847
- Tbx1 (T-box 1): acts upstream of or within, IMP PMID:15190012; IMP (results in development of thyroid gland) PMID:17164259; IGI with Fgf8 (results in development of thyroid primordium) PMID:19389367; IMP (results in development of thyroid primordium) PMID:19389367
- Tg (thyroglobulin): involved in, IEA
- Thra (thyroid hormone receptor alpha): acts upstream of or within, IGI with Pax8 PMID:11773436
- Tubb1 (tubulin, beta 1 class VI): involved in, IMP PMID:30446499

Identifier: GO:0030878
Parent terms: is a gland development; part of endocrine system development
